Organism: Homo sapiens
Source: miEAA, GO Annotations indirect mature

microRNAs (2):
hsa-miR-221-3p hsa-miR-31-5p

microRNA set: negative regulation of lipid binding (GO:1900131)
